GO term: meiotic sister chromatid cohesion, centromeric
Species: Schizosaccharomyces pombe
Database: Gene Ontology annotations
Description: The cell cycle process in which centromeres of sister chromatids are joined during meiosis.
Identifier: GO:0051754
Synonyms: centromeric meiotic sister chromatin cohesion; meiotic sister chromatid cohesion at centromere; sister chromatid cohesion at centromere at meiosis I
Parent terms: is a meiotic sister chromatid cohesion; is a centromeric sister chromatid cohesion
Child terms with annotated genes: maintenance of meiotic sister chromatid cohesion, centromeric (14)
Aspect: biological process
Evidence codes: IBA biological aspect of ancestor; IEA electronic annotation; IMP mutant phenotype

Genes annotated directly (4):
- bub1 (protein kinase Bub1): involved in, IBA
- paa1 (serine/threonine protein phosphatase PP2A scaffold subunit Paa1): involved in, IBA
- par1 (serine/threonine protein phosphatase PP2A regulatory subunit B-56 Par1): involved in, IEA
- psc3 (mitotic cohesin complex non-SMC subunit Psc3): involved in, IMP PMID:12750522

Further genes annotated to more specific terms (11):
hta1, hta2, moa1, mph1, plo1, ppa2, rec8, sgo1, sgo2, spc7, swi6
